Organism: Rattus norvegicus
Source: miEAA, GO Annotations indirect mature

microRNAs (68):
- rno-miR-290
- rno-miR-195-5p
- rno-miR-222-3p
- rno-miR-106b-5p
- rno-miR-378a-3p
- rno-miR-214-3p
- rno-let-7d-5p
- rno-miR-29c-3p
- rno-miR-192-5p
- rno-miR-138-5p
- rno-miR-499-5p
- rno-miR-145-5p
- rno-miR-30c-5p
- rno-miR-30e-5p
- rno-miR-140-5p
- rno-miR-29a-3p
- rno-miR-9a-3p
- rno-miR-98-5p
- rno-miR-30a-5p
- rno-miR-450a-5p
- rno-miR-125b-5p
- rno-miR-101b-3p
- rno-miR-30b-5p
- rno-miR-221-3p
- rno-miR-132-3p
- rno-miR-34a-5p
- rno-miR-181a-5p
- rno-miR-375-3p
- rno-miR-133a-3p
- rno-miR-503-5p
- rno-miR-26a-5p
- rno-miR-21-5p
- rno-miR-1-3p
- rno-miR-212-3p
- rno-miR-29b-3p
- rno-miR-16-5p
- rno-miR-21-3p
- rno-miR-24-3p
- rno-miR-92b-3p
- rno-miR-9a-5p
- rno-miR-15b-5p
- rno-miR-376b-5p
- rno-miR-124-3p
- rno-miR-132-5p
- rno-miR-216a-5p
- rno-miR-7b
- rno-miR-17-5p
- rno-miR-338-3p
- rno-miR-107-3p
- rno-miR-676
- rno-miR-134-5p
- rno-miR-146a-5p
- rno-miR-26b-5p
- rno-miR-7a-5p
- rno-miR-93-5p
- rno-miR-144-3p
- rno-miR-25-3p
- rno-miR-218a-5p
- rno-miR-206-3p
- rno-let-7a-5p
- rno-miR-351-5p
- rno-miR-350
- rno-miR-200a-3p
- rno-miR-210-3p
- rno-miR-378a-5p
- rno-miR-292-5p
- rno-miR-10b-5p
- rno-miR-181c-5p

microRNA set: mitochondrion (GO:0005739)
